Organism: Mus musculus
Source: miEAA, GO Annotations indirect mature

microRNAs (37):
mmu-miR-1187, mmu-miR-124-3p, mmu-miR-140-5p, mmu-miR-149-5p, mmu-miR-15a-5p, mmu-miR-16-5p, mmu-miR-17-5p, mmu-miR-181a-5p, mmu-miR-1896, mmu-miR-1904, mmu-miR-1930-5p, mmu-miR-195a-5p, mmu-miR-204-5p, mmu-miR-210-3p, mmu-miR-27b-3p, mmu-miR-3064-5p, mmu-miR-3085-3p, mmu-miR-3098-3p, mmu-miR-3105-3p, mmu-miR-340-5p, mmu-miR-343, mmu-miR-3473c, mmu-miR-34a-5p, mmu-miR-34b-5p, mmu-miR-429-3p,
mmu-miR-449a-5p, mmu-miR-466a-5p, mmu-miR-466d-5p, mmu-miR-466e-5p, mmu-miR-466i-5p, mmu-miR-466k, mmu-miR-466l-5p, mmu-miR-466p-5p, mmu-miR-497a-5p, mmu-miR-503-5p, mmu-miR-760-3p, mmu-miR-9-5p

microRNA set: negative regulation of dendritic cell apoptotic process (GO:2000669)
